Organism: Homo sapiens
Source: Harmonizome dataset GeneRIF Biological Term Annotations
Set type: biological term
Association: gene-biological term associations from literature-supported statements describing functions of genes
Measurement: association by literature curation

Genes (9):
APOE FGF21 G6PD GAD1 IDE IL1B OXCT1 SREBF1 TNF

Gene set: ketosis
Presence of elevated levels of ketone bodies in the body. (Human Phenotype Ontology, HP_0001946)
